mitochondrial outer membrane translocase complex
Rattus norvegicus, Gene Ontology annotations

A large complex of the mitochondrial outer membrane that mediates transport of proteins into all mitochondrial compartments.

Identifier: GO:0005742
Synonyms: mitochondrion outer membrane translocase complex
Parent terms: is a outer mitochondrial membrane protein complex
Child terms with annotated genes: SAM complex (4); TOM complex (2)
Aspect: cellular component
Evidence codes: IBA biological aspect of ancestor; IDA direct assay; IEA electronic annotation; ISO sequence orthology

Genes annotated directly (6):
- Tomm20 (translocase of outer mitochondrial membrane 20): part of, IEA; IBA
- Tomm20l (translocase of outer mitochondrial membrane 20 like): part of, IEA; IBA
- Tomm22 (translocase of outer mitochondrial membrane 22): part of, IDA PMID:14985332; IBA; ISO
- Tomm40 (translocase of outer mitochondrial membrane 40): part of, IDA PMID:10980201; IBA; ISO
- Tomm40l (translocase of outer mitochondrial membrane 40 like): part of, IDA PMID:17437969; IBA; IEA
- Tomm7 (translocase of outer mitochondrial membrane 7): part of, IEA; IBA; ISO

Further genes annotated to more specific terms (6):
- Mtx1 (Metaxin 1)
- Samm50 (SAMM50 sorting and assembly machinery component)
- Mtx3 (metaxin 3)
- Mul1 (mitochondrial E3 ubiquitin protein ligase 1)
- Mtx2 (metaxin 2)
- Trabd (TraB domain containing)
